ATP5IF1 (Homo sapiens): relations recorded in curated interaction databases

ATP5IF1 interacts with A2M (IntAct) [PMID 32814053]; AARS2 (BioGRID) [PMID 34079125]; ACAD9 (BioGRID) [PMID 32877691]; ACKR2 (BioGRID) [PMID 33961781]; ADRB2 (IntAct) [PMID 32814053]; ANP32B (BioGRID) [PMID 24981860]; ANTXR1 (BioGRID) [PMID 34285210]; ANXA5 (BioGRID) [PMID 24981860]; ARHGAP19 (BioGRID) [PMID 32203420]; ARHGAP21 (BioGRID) [PMID 32203420]; ARHGAP29 (IntAct/BioGRID) [PMID 32203420]; ARHGEF7 (BioGRID) [PMID 33961781]; ARL3 (BioGRID) [PMID 35831314]; ATP5F1A (BioGRID) [PMID 33961781, 35831314, 35895804]; ATP5F1B (IntAct/BioGRID) [PMID 28514442, 30021884, 33961781, 35831314]; ATP5F1C (IntAct/BioGRID) [PMID 28514442, 33961781]; ATP5F1E (BioGRID) [PMID 35831314]; ATP5MC3 (BioGRID) [PMID 33961781]; ATP5ME (BioGRID) [PMID 33961781]; ATP5PB (IntAct/BioGRID) [PMID 28514442, 33961781]; ATP5PD (BioGRID) [PMID 33961781]; ATP5PF (BioGRID) [PMID 33961781]; ATP5PO (BioGRID) [PMID 33961781]; ATP6V0C (BioGRID) [PMID 33961781]; B4GALT3 (BioGRID) [PMID 33961781].
ATP5IF1 interacts with BAHCC1 (IntAct/BioGRID) [PMID 30021884]; BASP1 (BioGRID) [PMID 24981860]; BFAR (BioGRID) [PMID 32614325]; BLK (IntAct/BioGRID) [PMID 25852190]; BUB1B (IntAct/BioGRID) [PMID 30021884]; C10orf88 (BioGRID) [PMID 33961781]; C1QBP (BioGRID) [PMID 32877691]; CALM1 (BioGRID) [PMID 24981860]; CALM2 (BioGRID) [PMID 24981860]; CALM3 (BioGRID) [PMID 24981860]; CALR (BioGRID) [PMID 24981860]; CAT (BioGRID) [PMID 26344197]; CAV2 (IntAct/BioGRID) [PMID 31980649]; CD27 (BioGRID) [PMID 33961781]; CDC42 (BioGRID) [PMID 31478661]; CEP250 (IntAct/BioGRID) [PMID 30021884]; CERS2 (BioGRID) [PMID 33961781]; CHAT (IntAct) [PMID 32814053]; CHD3 (IntAct/BioGRID/HPRD) [PMID 16169070]; COX8A (BioGRID) [PMID 34079125]; CRYZ (BioGRID) [PMID 32877691]; CS (BioGRID) [PMID 32877691, 34079125]; CSNK1E (BioGRID) [PMID 24981860]; CSNK2A2 (BioGRID) [PMID 35271311]; CYTH2 (BioGRID) [PMID 33961781].
ATP5IF1 interacts with DDX28 (BioGRID) [PMID 32877691]; DMWD (IntAct) [PMID 32814053]; DNAJB6 (IntAct) [PMID 32814053]; DNM2 (IntAct) [PMID 32814053]; EI24 (BioGRID) [PMID 33961781]; EPB41L5 (BioGRID) [PMID 33961781]; FAM133A (BioGRID) [PMID 33961781]; FBXL19 (IntAct/BioGRID) [PMID 24981860]; FGFR3 (IntAct) [PMID 32814053]; FMR1 (IntAct) [PMID 31413325]; GAA (BioGRID) [PMID 26344197]; GATD3 (BioGRID) [PMID 32877691]; GLE1 (IntAct) [PMID 32814053]; GPR35 (IntAct/BioGRID) [PMID 28514442, 33961781]; GPS2 (BioGRID) [PMID 33961781]; GRN (IntAct) [PMID 32814053]; GSK3B (IntAct/BioGRID) [PMID 21900206]; GSN (IntAct) [PMID 32814053]; GUCY2C (BioGRID) [PMID 33961781]; HMGB1 (BioGRID) [PMID 24981860]; HMGN1 (BioGRID) [PMID 24981860]; HNRNPK (IntAct/BioGRID) [PMID 30021884]; HRAS (IntAct) [PMID 32814053]; IFITM3 (IntAct/BioGRID) [PMID 30833792]; KIF9 (IntAct/BioGRID) [PMID 32296183].
ATP5IF1 interacts with KLF11 (IntAct) [PMID 32814053]; LHFPL4 (BioGRID) [PMID 33961781]; LRPPRC (BioGRID) [PMID 32877691]; MAPT (IntAct) [PMID 35063084]; MARCKS (BioGRID) [PMID 24981860]; MDH2 (BioGRID) [PMID 32877691]; MECP2 (IntAct) [PMID 32814053]; MED20 (IntAct/BioGRID) [PMID 25281560]; MED23 (IntAct/BioGRID) [PMID 25281560]; MED4 (IntAct/BioGRID) [PMID 25281560]; METTL15 (BioGRID) [PMID 32877691]; METTL17 (BioGRID) [PMID 32877691]; MIF (BioGRID) [PMID 24981860]; MRPS12 (BioGRID) [PMID 32877691]; MRPS26 (BioGRID) [PMID 32877691]; MRRF (BioGRID) [PMID 32877691]; MT-ATP6 (BioGRID) [PMID 33961781]; MT-ATP8 (BioGRID) [PMID 33961781]; MTG2 (BioGRID) [PMID 32877691]; MTIF3 (BioGRID) [PMID 32877691]; MTMR9 (IntAct/BioGRID) [PMID 25659891, 27432908, 27880917, 33961781]; MTRES1 (BioGRID) [PMID 32877691]; MTRF1L (BioGRID) [PMID 32877691]; NBR1 (BioGRID) [PMID 33961781]; NEDD4 (IntAct/BioGRID) [PMID 24981860].
ATP5IF1 interacts with NELL2 (IntAct/BioGRID) [PMID 28514442, 33961781]; NUP58 (IntAct) [PMID 32814053]; OSMR (IntAct) [PMID 32807793]; OTUB1 (IntAct) [PMID 26752685]; P2RY2 (BioGRID) [PMID 33961781]; P2RY6 (IntAct/BioGRID) [PMID 30833792]; PARK7 (BioGRID) [PMID 24981860]; PDHA1 (BioGRID) [PMID 34079125]; PDIA3 (BioGRID) [PMID 24981860]; PDIA4 (BioGRID) [PMID 24981860]; PDIA6 (BioGRID) [PMID 24981860]; PEBP1 (IntAct/BioGRID) [PMID 24981860, 31980649]; PFN1 (BioGRID) [PMID 24981860]; PGAM1 (BioGRID) [PMID 24981860]; PGK1 (BioGRID) [PMID 24981860]; PHF6 (BioGRID) [PMID 24981860]; PICK1 (IntAct/BioGRID) [PMID 32296183]; PIK3CA (IntAct/BioGRID) [PMID 18230642, 18624398]; PIP4K2A (BioGRID) [PMID 24981860]; PLEKHG4B (BioGRID) [PMID 32203420]; PMPCA (BioGRID) [PMID 32877691]; PPIB (BioGRID) [PMID 24981860]; PRKCSH (BioGRID) [PMID 24981860]; PTMS (BioGRID) [PMID 24981860]; RCC1L (BioGRID) [PMID 32877691].
ATP5IF1 interacts with RELL1 (BioGRID) [PMID 33961781]; RNASET2 (BioGRID) [PMID 26344197]; RPS21 (BioGRID) [PMID 24981860]; RPS23 (BioGRID) [PMID 35831314]; RRP8 (BioGRID) [PMID 33961781]; SGCZ (BioGRID) [PMID 33961781]; SH2D3C (IntAct/BioGRID) [PMID 31980649]; SLC25A12 (BioGRID) [PMID 32877691]; SOD1 (BioGRID) [PMID 24981860]; SPRED1 (IntAct) [PMID 32814053]; STMN1 (BioGRID) [PMID 24981860]; SUMO2 (BioGRID) [PMID 24981860]; SURF6 (BioGRID) [PMID 33961781]; SYDE2 (BioGRID) [PMID 32203420]; TACO1 (BioGRID) [PMID 24981860]; TAX1BP3 (BioGRID) [PMID 35831314]; TBRG4 (BioGRID) [PMID 32877691]; THAP8 (BioGRID) [PMID 33961781]; TIAM1 (BioGRID) [PMID 32203420]; TKT (BioGRID) [PMID 24981860]; TMEM101 (BioGRID) [PMID 33961781]; TMEM70 (BioGRID) [PMID 32877691]; TNIP2 (BioGRID) [PMID 27609421]; TOR1A (IntAct) [PMID 32814053]; TRAP1 (BioGRID) [PMID 34079125].
ATP5IF1 interacts with TSFM (BioGRID) [PMID 32877691]; TUFM (BioGRID) [PMID 32877691]; UBQLN4 (IntAct/BioGRID/HPRD) [PMID 16713569]; UNC93B1 (IntAct/BioGRID) [PMID 30833792]; UNK (BioGRID) [PMID 25737280]; UQCRFS1 (BioGRID) [PMID 26344197]; VIPR1 (BioGRID) [PMID 33961781]; YAP1 (IntAct/BioGRID) [PMID 24255178]; ZDHHC22 (BioGRID) [PMID 33961781]; ZFYVE27 (BioGRID) [PMID 33961781]; ZRANB1 (BioGRID) [PMID 35944360].
ATP5IF1 is in a complex with ATP5F1A (CORUM) [PMID 12110673]; ATP5F1B (CORUM) [PMID 12110673]; ATP5F1C (CORUM) [PMID 12110673]; ATP5F1D (CORUM) [PMID 12110673]; ATP5F1E (CORUM) [PMID 12110673]; ATP5MC1 (CORUM) [PMID 12110673]; ATP5ME (CORUM) [PMID 12110673]; ATP5MF (CORUM) [PMID 12110673]; ATP5MG (CORUM) [PMID 12110673]; ATP5PB (CORUM) [PMID 12110673]; ATP5PD (CORUM) [PMID 12110673]; ATP5PF (CORUM) [PMID 12110673]; ATP5PO (CORUM) [PMID 12110673]; MT-ATP6 (CORUM) [PMID 12110673]; MT-ATP8 (CORUM) [PMID 12110673].